# abnormality of finger

Organism: Homo sapiens
Source: Harmonizome dataset HPO Gene-Disease Associations
Set type: phenotype
Association: gene-phenotype associations by mapping disease genes to disease phenotypes
Measurement: association by data aggregation

An anomaly of a finger. (Human Phenotype Ontology, HP_0001167)

Genes (553):
A2ML1, ABCA12, ABCC8, ABCC9, ACAN, ACOX1, ACSL4, ACTB, ACTG1, ACTG2, ACVR1, ADAMTS10, ADAMTS2, ADAMTSL2, AHI1, AIP, AKT1, AKT3, ALDH18A1, ALG3, ALOX12B, ALX3, AMER1, AMMECR1, ANKRD11,
ANTXR2, AP4M1, ARHGAP31, ARID1A, ARID1B, ARL13B, ARL6, ARSL, ARVCF, ARX, ASXL1, ATL3, ATR, ATRIP, ATRX, B3GALT6, B3GAT3, B3GLCT, B4GALT7, B9D1, B9D2, BANF1, BAZ1B, BBIP1, BBS1,
BBS10, BBS12, BBS2, BBS4, BBS5, BBS7, BBS9, BCOR, BCR, BHLHA9, BLM, BMP1, BMP15, BMP2, BMP4, BMPR1B, BPNT2, BRAF, BRCA2, BRIP1, BUB1, BUB1B, BUB3, C12orf57, CANT1,
CBS, CC2D2A, CCBE1, CCDC22, CCDC8, CCN6, CCND2, CCNQ, CD96, CDC6, CDKL5, CDT1, CEP152, CEP290, CEP41, CEP57, CHD7, CHL1, CHN1, CHRNA1, CHRNA7, CHRND, CHRNG, CHST14, CHST3,
CHSY1, CITED2, CLCF1, CLCN7, CLIP2, CNTN1, CNTN4, COL10A1, COL11A1, COL11A2, COL12A1, COL17A1, COL2A1, COL3A1, COL6A1, COL6A2, COL6A3, COMP, COMT, CPAP, CPLANE1, CPT2, CRBN, CREBBP, CRKL,
CRLF1, CRPPA, CSPP1, CTDP1, CTSC, CTSK, CUL7, CYP26B1, DDR2, DDX59, DHCR7, DHODH, DLL3, DLX5, DOCK6, DOK7, DOLK, DPAGT1, DPYS, DSE, DSP, DYM, DYNC2H1, DYNC2I1, DYNC2I2,
EBP, ECE1, ECEL1, EDA, EDA2R, EDN3, EDNRB, EFEMP2, EFNB1, EFTUD2, EIF2AK3, EIF4A3, ELN, EMG1, EOGT, EP300, EPHX1, ERCC1, ERCC2, ERCC4, ERCC5, ERCC6, ERCC8, ESCO2, EVC,
EVC2, EXOSC3, EZH2, FAM111A, FANCA, FANCB, FANCC, FANCD2, FANCE, FANCF, FANCG, FANCI, FANCL, FANCM, FAT4, FBLN5, FBN1, FBN2, FERMT1, FGD1, FGF10, FGF9, FGFR1, FGFR2, FGFR3,
FIG4, FLII, FLNA, FLNB, FNBP4, FRAS1, FREM2, FSHR, FTSJ1, G6PC3, GABRD, GATA1, GATA2, GATA4, GATA5, GATA6, GCK, GDF1, GDF5, GDNF, GGCX, GJA1, GJA5, GJB3, GJB4,
GJB6, GLI2, GLI3, GNAS, GNPTAB, GP1BB, GPC3, GPC4, GRIP1, GTF2I, GTF2IRD1, H19, HDAC4, HDAC8, HES7, HESX1, HHAT, HIC1, HIRA, HMGA2, HOXA11, HOXA13, HOXD13, HPGD, HRAS,
HSD17B10, HSF4, HUWE1, HYLS1, IDUA, IFT122, IFT140, IFT172, IFT27, IFT43, IFT80, IGF1, IGF1R, IGHMBP2, IHH, IKBKG, IL11RA, INPP5E, INPPL1, INS, IRX5, ITGB4, JAG1, KANSL1, KAT6B,
KCNAB2, KCNE5, KCNJ11, KCNJ2, KCNJ8, KDM5C, KDM6A, KIF1A, KIF22, KIF7, KIFBP, KMT2A, KMT2D, KPTN, KRAS, L1CAM, LAMA3, LAMB3, LAMC2, LBR, LEMD3, LETM1, LFNG, LIFR, LIG4,
LIMK1, LMBR1, LMNA, LMX1B, LRBA, LRP4, LZTFL1, MAFB, MAPK1, MASP1, MBD5, MBTPS2, MED12, MEGF10, MEGF8, MESP2, MGAT2, MGP, MIPOL1, MIR17HG, MKKS, MKS1, MMP2, MOGS, MPST,
MSX2, MTM1, MYBPC1, MYCN, MYH3, MYH8, NAA10, NDN, NEK1, NELFA, NFIX, NHS, NIPBL, NKX2-5, NLRP3, NOD2, NOG, NOTCH1, NOTCH2, NPHP1, NPR2, NR2F1, NR5A1, NRAS, NRTN,
NSD1, NSD2, NSUN2, OBSL1, OCRL, OFD1, ORC1, ORC4, ORC6, PAFAH1B1, PALB2, PAX1, PAX3, PCNT, PDE4D, PDE6D, PEPD, PHF6, PHF8, PHGDH, PIEZO2, PIGL, PIGV, PIK3CA, PIK3R1,
PIK3R2, PITX1, PLOD1, PNPLA6, POC1A, POR, PORCN, PQBP1, PRDM16, PRG4, PRKAR1A, PSMB8, PSMC3IP, PTCH1, PTCH2, PTDSS1, PTEN, PTF1A, PTH1R, PTHLH, PTPN11, PUF60, RAB18, RAB23, RAB33B,
RAB3GAP1, RAB3GAP2, RAD21, RAD51C, RAF1, RAI1, RAPSN, RARS2, RB1, RBBP8, RBM8A, RBPJ, RECQL4, RET, RETREG1, RFC2, RIPK4, RIT1, RMRP, RNF216, RNU4ATAC, ROR2, RPGRIP1, RPGRIP1L, RPL11,
RPL15, RPL26, RPL5, RPS19, RPS6KA3, RUNX2, SACS, SALL1, SALL4, SAMHD1, SATB2, SC5D, SCARF2, SCN9A, SDCCAG8, SEMA3E, SETBP1, SF3B4, SFTPA2, SH2B1, SH3PXD2B, SHANK3, SHH, SHOX, SIM1,
SIX6, SKI, SLC12A6, SLC16A2, SLC26A2, SLC2A10, SLC35A3, SLC39A13, SLC9A6, SLCO5A1, SLX4, SMAD3, SMAD4, SMARCA2, SMARCA4, SMARCB1, SMARCE1, SMC1A, SMC3, SMOC1, SMS, SNIP1, SNRPN, SNX3, SOS1,
SOST, SOX11, SOX9, SRCAP, STAMBP, STK11, STUB1, SUFU, SULF1, SUMF1, TBC1D24, TBL2, TBX1, TBX15, TBX2, TBX22, TBX3, TBX4, TBX5, TCF4, TCTN1, TCTN2, TCTN3, TFAP2A, TFAP2B,
TGFB2, TGFBR1, TGFBR2, TMCO1, TMEM138, TMEM216, TMEM231, TMEM237, TMEM67, TMEM70, TNNI2, TNNT3, TP63, TPM2, TREX1, TRIM32, TRPS1, TRPV4, TSC1, TSC2, TSEN54, TTC21B, TTC8, TUBB3, TWIST1,
UBA1, UBE3B, UBR1, UFD1, UPF3B, USP9X, VPS13B, VRK1, WASHC5, WDPCP, WDR19, WDR35, WFS1, WNK1, WNT10B, WNT5A, WNT7A, XYLT1, YWHAE, ZBTB16, ZBTB20, ZC4H2, ZDHHC15, ZDHHC9, ZFPM2,
ZIC3, ZMPSTE24, ZNF423

Link: http://compbio.charite.de/hpoweb/showterm?id=HP:0001167
